DMBA
Homo sapiens, DSigDB

Evidence: PubChem bioassay activity

Targets (21):
- AHR (aryl hydrocarbon receptor): Potency 8.5472 uM; AhR Potency (uM) 9.77589 uM; AhR Potency (uM) 15.956 uM; Potency 21.6899 uM
- APLNR (apelin receptor)
- AR (androgen receptor): Potency 30.6379 uM
- ATAD5 (ATPase family AAA domain containing 5): Potency 18.3489 uM
- CYP19A1 (cytochrome P450 family 19 subfamily A member 1): Potency 27.306 uM
- DRD2 (dopamine receptor D2)
- ESR1 (estrogen receptor 1): Potency 0.0679 uM; ER Potency (uM) 0.485577 uM; Potency 0.4856 uM; Potency 4.4668 uM
- GMNN (geminin DNA replication inhibitor): Potency 1.8356 uM
- HIF1A (hypoxia inducible factor 1 subunit alpha): Potency 44.6684 uM
- HSPB1 (heat shock protein family B (small) member 1): Ratio Potency (uM) 47.5482 uM; Ratio Potency (uM) 50.8819 uM
- MDM2 (MDM2 proto-oncogene)
- MDM4 (MDM4 regulator of p53)
- NFE2L2 (NFE2 like bZIP transcription factor 2): Ratio Potency (uM) 6.85896 uM; Ratio Potency (uM) 7.47291 uM; Potency 10.5909 uM; Potency 24.3365 uM
- NLRP3 (NLR family pyrin domain containing 3)
- NR1H4 (nuclear receptor subfamily 1 group H member 4): Potency 48.4694 uM
- NR1I2 (nuclear receptor subfamily 1 group I member 2): Potency 39.8107 uM
- NR3C1 (nuclear receptor subfamily 3 group C member 1): Potency 3.8501 uM; Ratio Potency (uM) 28.8714 uM; Ratio Potency (uM) 48.9662 uM
- OPRD1 (opioid receptor delta 1)
- OPRM1 (opioid receptor mu 1)
- PPARG (peroxisome proliferator activated receptor gamma): Ratio Potency (uM) 11.1678 uM
- RXRA (retinoid X receptor alpha): Potency 8.9125 uM
